Organism: Homo sapiens
Source: Enrichr library PheWeb 2019
Set type: genes mapped to variants associated with a trait
Resource: http://pheweb.sph.umich.edu/

Genes (17):
- BCHE (butyrylcholinesterase)
- CPT1A (carnitine palmitoyltransferase 1A)
- ERVV-1 (endogenous retrovirus group V member 1, envelope)
- FARP1 (FERM, ARH/RhoGEF and pleckstrin domain protein 1)
- GPC5 (glypican 5)
- LRRN2 (leucine rich repeat neuronal 2)
- MDM4 (MDM4 regulator of p53)
- MOB2 (MOB kinase activator 2)
- NCMAP (non-compact myelin associated protein)
- PRKG1 (protein kinase cGMP-dependent 1)
- RPL7 (ribosomal protein L7)
- SLC5A10 (solute carrier family 5 member 10)
- SORCS3 (sortilin related VPS10 domain containing receptor 3)
- SPRED2 (sprouty related EVH1 domain containing 2)
- STXBP5 (syntaxin binding protein 5)
- TMEM45B (transmembrane protein 45B)
- XXYLT1 (xyloside xylosyltransferase 1)

Gene list: Chorioretinal scars
